Organism: Homo sapiens
Source: ChEA3, ARCHS4 co-expression library
Content: the 300 genes whose expression follows the factor's most closely across public RNA-seq samples

Co-expressed genes (300):
MTATP6P7, CSNK2A1, CLDN24, SYTL5, GEMIN4, SULT1A3, ZNF77, PCNX1, CLDN22, LHX6, COX6B1P5, MED28P2, NIP7P3, TMEM115, EIF3D, SLFN5, SCLT1, CEP164P1, QSOX2, HNRNPCP7, PABPC1P10, RPL34P22, NANOGP4, PCNPP5, TKTL1,
TAOK1, TAF1, KHDC4, MRI1, MBTD1, PCDHB18P, TRAV31, NADSYN1, MED28P4, TCP1, GIGYF1, PRSS55, ZNF665, ZNF672, CCDC88B, PPIAL4F, SHROOM2, SNRNP200, DDX18P5, HNRNPA1P17, MRRFP1, ARHGEF1, MED1, TRAV35, ZNF292,
BCL11B, MRRF, LENG8, MLLT6, WDR27, NLRC3, SLC12A9, KMT2B, MAP3K11, EVL, SOX1, PPP1R16B, PHB1P19, ARHGAP4, TXNP3, ZFP1, ZNF410, SUDS3P1, CARMIL2, AKNA, TRBV7-3, RPL35AP26, TMC8, UBE2WP1, PSD4,
ZNF814, ARHGAP45, ANKRD10, GRK2, RPL9P32, RNFT2, RELCH, DLX6, TRBJ2-2, BOD1L1, GRIA1, OR7A19P, PTK2B, NUMA1, TPM3P6, SAP25, OXCT1, FMNL1, CAPN15, TLE3, PKD1P6, FAM193B, SPMIP11, PCNX3, MOB3A,
RBMX2, SF1, ARHGAP30, PGGHG, STAT6, PPP5D1P, TEPSIN, FLYWCH1, TMC6, TYK2, ARID1A, NSUN5P1, ZAP70, PIK3CD, JADE2, RASGRP2, TUBGCP6, CLASRP, PKD1P1, HMGB1P17, NMD3P1, OR6Q1, TMEM150A, DENND4B, ACAP1,
CPSF1, ETS1, MRPL50P4, GMIP, PEBP1P3, SUN2, EML3, HNRNPA1P51, MAF, KMT2D, ZSWIM1, ZNF276, TRAJ36, KDM2A, HCAR1, CYTH1, ZC2HC1A, CCDC88C, NBEAL2, GFI1, CSK, BRD9, TCF7, ZC3H13, ABCA7,
ZMAT5, TMEM259, ANKRD13D, COX5A, LRCH4, SH3BP2, ZC3H12D, STK10, MAN2C1, SNRNP70, ZNF707, SEMA4D, SBNO2, CORO1A, PARVG, NLRC5, OGFR, CD37, ELMOD3, FBRS, PLCB2, WAS, ENGASE, CRACR2A, ATP13A1,
SP140, RBMX2P2, IKBKB, ITK, HYAL4, EDC4, BCL2, PROSER3, NDUFA6, TNRC18, KLF2, CCR4, RPL34P21, SIPA1, RASAL3, BRF1, NCOA2, FAM78A, TBC1D10C, SETD1B, ADCY7, PILRB, IL4R, TRRAP, EXOC2,
CHD3, NEDD1, SP9, MYO9B, PRELID3BP1, ZNF862, CYP20A1, MYO1G, VPS13D, RIPOR2, TMEM41A, ZBTB40, ANAPC2, CLDN19, FGD3, RPL21P103, LIMD2, ATG16L2, JMJD7-PLA2G4B, HELB, PKN1, AHSA2P, MRPL51, SYMPK, PRDX6,
ZDHHC8BP, APBB1IP, UQCRHP3, GCSH, CARD11, FOXK1, RBX1, NDUFS5, ICOSLG, NOP53, KLF13, SRRM2, ZC3H4, L3MBTL2, FGD2, TNK2, ATP8B2, MRPS17P1, HCLS1, YARS1, PARP10, TMEM63A, SULT1A4, INTS3, COXFA4,
CFP, CORO7, TNFRSF14, IKZF1, HNRNPA1P32, NUP210, CYTH4, UQCRQ, RAB43, ADGRE5, UQCR10, NPIPA1, UBA7, KLHDC4, MBD2, TIMM8B, HYAL3, PLCG1, ITGAL, TCP1P1, FAM53B, ARRB2, PPM1F, NLRP1, ANKRD40,
PPP6R1, OGT, HNRNPA1P64, ARAP1, CTBP1, FBRSL1, WDR90, RAB40A, ZSWIM8, PCMTD1P2, MYO1F, FBF1, PRKD2, SYNE3, SYTL1, HDAC10, DGKA, MIB2, MYLIP, ZNF252P, PLEKHM1P1, NKTR, REXO1, CIC, PSTPIP1

Transcription factor: ZNF783 (zinc finger protein 783)
